microRNA set: Ext1
Species: Mus musculus
Database: miEAA, miRTarBase mature

microRNAs (1):
mmu-miR-15a-5p
